Organism: Macaca mulatta
Source: Gene Ontology annotations
Aspect: biological process
Evidence codes: IBA biological aspect of ancestor; IEA electronic annotation; ISS sequence or structural similarity

Genes annotated directly (5):
- PLSCR3 (phospholipid scramblase 3): involved in, IEA; IBA
- PLSCR5 (phospholipid scramblase family member 5): involved in, IBA; IEA
- LOC715778: involved in, IBA; IEA
- PLSCR4 (phospholipid scramblase 4): involved in, IEA; IBA
- PLSCR1 (phospholipid scramblase 1): involved in, IEA; ISS

Genes annotated directly: involved in, IEA (10):
- ANO3 (anoctamin 3)
- ANO4 (anoctamin 4)
- ANO6 (anoctamin 6)
- ATG9A (autophagy related 9A)
- ATG9B (autophagy related 9B)
- P2RX7 (purinergic receptor P2X 7)
- PLSCR2 (phospholipid scramblase 2)
- SERINC3 (serine incorporator 3)
- SERINC5 (serine incorporator 5)
- VMP1 (vacuole membrane protein 1)

Further genes annotated to more specific terms (6):
ANO7, LOC100425888, TRPC5, XKR4, XKR7, XKR8

GO term: plasma membrane phospholipid scrambling
The movement of a population of phospholipid molecules from one leaflet of the plasma membrane bilayer to the opposite leaflet, resulting in loss of lipid asymmetry and surface exposure of phosphatidylserine (PS) and phosphatidylethanolamine (PE).
Identifier: GO:0017121
Synonyms: PL scrambling
Parent terms: is a plasma membrane organization; is a phospholipid translocation
Child terms with annotated genes: calcium activated phospholipid scrambling (4); phosphatidylserine exposure on apoptotic cell surface (5); phosphatidylserine exposure on blood platelet (1)
